SCLC dependency genes
Homo sapiens, Enrichr library Enrichr Users Contributed Lists 2020

Set type: gene lists contributed by users
Resource: https://maayanlab.cloud/Enrichr

Genes (141):
ABCC8, ADAM12, ADAM18, AFF1, AOAH, APOE, ARFGEF2, ATF5, ATP6V1C2, BACE1, BIRC2, CAB39, CAMK2B, CAPN1, CDK11A, CDK11B, CDK13, CNOT4, COL7A1, CPA6, CSE1L, CTSK, DAPK1, DCAF7, DDAH1,
DHX38, DNAJC19, DOC2A, E2F1, EHMT1, EPHA1, ERP29, F7, FKBP1A, FKBP1C, FLT4, FRAT1, GATAD1, GHSR, GLB1, GPR25, GRIN2B, GRK5, GRPEL1, HNRNPH1, HSPA9, IDH1, INPP5E, INSR, INSRR,
ITGA2, ITPKC, KAT2B, KCNH3, KCNIP4, KDM1A, KDM2B, KLF6, KLHL32, LGR6, LIMD1, LMO7, MAF1, MAP3K8, MAPKAPK5, MMP1, MMP17, MRPL22, MRPS17, MTX1, MVD, NFKB1, NLRX1, P2RY14, PHIP,
PIGC, PIGF, PIM1, PLEKHA1, PLK1, PLRG1, PNRC2, POLD1, PPP4C, PRSS21, RAB35, RAD21, RAPGEF4, RBM22, RGS10, RING1, RITA1, RNF24, SDCBP, SEC22C, SEMA4G, SENP1, SIRT2, SKP2, SLC12A1,
SLC12A2, SLC15A4, SLC26A6, SLC27A2, SLC27A3, SLC30A5, SLC38A3, SLC39A3, SLC41A3, SLC5A3, SLC6A13, SMARCA4, SMARCAL1, SOX4, SPOP, STRN4, TAOK2, TCF3, TCF4, TMEM164, TP53, TRAF6, TRIM43, TRIM43B, TRIM49,
TRIM49B, TRIM49C, TRIM49D1, TRIM49D2, TRIM51, TRIM51G, TRIM64, TRIM64B, TRIM64C, TRIM77, TRPM3, WDR5, WDR82, XRCC4, ZNF250, ZNF670
